# striated muscle contraction

Organism: Macaca mulatta
Source: Gene Ontology annotations
Aspect: biological process
Evidence codes: IBA biological aspect of ancestor; IEA electronic annotation

A process in which force is generated within striated muscle tissue, resulting in the shortening of the muscle. Force generation involves a chemo-mechanical energy conversion step that is carried out by the actin/myosin complex activity, which generates force through ATP hydrolysis. Striated muscle is a type of muscle in which the repeating units (sarcomeres) of the contractile myofibrils are arranged in registry throughout the cell, resulting in transverse or oblique striations observable at the level of the light microscope.

Genes annotated directly (4):
- RYR2 (ryanodine receptor 2): involved in, IBA
- RYR3 (ryanodine receptor 3): involved in, IBA
- MYLK2 (myosin light chain kinase 2): involved in, IBA; IEA
- RYR1 (ryanodine receptor 1): involved in, IBA

Genes annotated directly: involved in, IEA (8):
- ALDOA (aldolase, fructose-bisphosphate A)
- LMOD3 (leiomodin 3)
- MYH6 (myosin heavy chain 6)
- PGAM2 (phosphoglycerate mutase 2)
- TNNT1 (troponin T1, slow skeletal type)
- TNNT2 (troponin T2, cardiac type)
- TNNT3 (troponin T3, fast skeletal type)
- VPS54 (VPS54 subunit of GARP complex)

Further genes annotated to more specific terms (57):
- ANK2 (ankyrin 2)
- ATP1B1 (ATPase Na+/K+ transporting subunit beta 1)
- C9H10orf71 (chromosome 9 C10orf71 homolog)
- CACNA1C (calcium voltage-gated channel subunit alpha1 C)
- CACNA1D (calcium voltage-gated channel subunit alpha1 D)
- CACNA2D1 (calcium voltage-gated channel auxiliary subunit alpha2delta 1)
- CACNB2 (calcium voltage-gated channel auxiliary subunit beta 2)
- CASQ2 (calsequestrin 2)
- CHRNA1 (cholinergic receptor nicotinic alpha 1 subunit)
- CHRNB1 (cholinergic receptor nicotinic beta 1 subunit)
- CHRND (cholinergic receptor nicotinic delta subunit)
- CHRNE (cholinergic receptor nicotinic epsilon subunit)
- CHRNG (cholinergic receptor nicotinic gamma subunit)
- CSRP3 (cysteine and glycine rich protein 3)
- DLG1 (discs large MAGUK scaffold protein 1)
- DMD (dystrophin)
- GAA (alpha glucosidase)
- GPD1L (glycerol-3-phosphate dehydrogenase 1 like)
- GRK2 (G protein-coupled receptor kinase 2)
- GSN (gelsolin)
- JSRP1 (junctional sarcoplasmic reticulum protein 1)
- KCNA5 (potassium voltage-gated channel subfamily A member 5)
- KCNE3 (potassium voltage-gated channel subfamily E regulatory subunit 3)
- KCNE4 (potassium voltage-gated channel subfamily E regulatory subunit 4)
- KCNE5 (potassium voltage-gated channel subfamily E regulatory subunit 5)
- KCNH2 (potassium voltage-gated channel subfamily H member 2)
- KCNJ2 (potassium inwardly rectifying channel subfamily J member 2)
- KCNJ5 (potassium inwardly rectifying channel subfamily J member 5)
- KCNJ8 (potassium inwardly rectifying channel subfamily J member 8)
- KCNQ1 (potassium voltage-gated channel subfamily Q member 1)
- MB (myoglobin)
- MRPS6 (mitochondrial ribosomal protein S6)
- MYH13 (myosin heavy chain 13)
- MYH14 (myosin heavy chain 14)
- MYH3 (myosin heavy chain 3)
- MYL2 (myosin light chain 2)
- MYL3 (myosin light chain 3)
- MYL4 (myosin light chain 4)
- PIK3CA (phosphatidylinositol-4,5-bisphosphate 3-kinase catalytic subunit alpha)
- PKP2 (plakophilin 2)
- PVALEF (parvalbumin like EF-hand containing)
- SCN1A (sodium voltage-gated channel alpha subunit 1)
- SCN1B (sodium voltage-gated channel beta subunit 1)
- SCN2B (sodium voltage-gated channel beta subunit 2)
- SCN3B (sodium voltage-gated channel beta subunit 3)
- SCN4B (sodium voltage-gated channel beta subunit 4)
- SCN5A (sodium voltage-gated channel alpha subunit 5)
- STAC (SH3 and cysteine rich domain)
- STAC2 (SH3 and cysteine rich domain 2)
- STAC3 (SH3 and cysteine rich domain 3)
- SYNM (synemin)
- TNNC1 (troponin C1, slow skeletal and cardiac type)
- TNNC2 (troponin C2, fast skeletal type)
- TNNI1 (troponin I1, slow skeletal type)
- TNNI2 (troponin I2, fast skeletal type)
- TPM1 (tropomyosin 1)
- TTN (titin)

Identifier: GO:0006941
Synonyms: sarcomeric muscle contraction
Parent terms: is a muscle contraction
Child terms with annotated genes: skeletal muscle contraction (21); cardiac muscle contraction (44)
